GOBP_REGULATION_OF_PHAGOCYTOSIS
Mus musculus, MSigDB 2026.2.Mm, GO biological process

regulation of phagocytosis

Exact source: GO:0050764

Members (126):
- Abca7 (ATP-binding cassette, sub-family A member 7)
- Abr (active BCR-related gene)
- Adipoq (adiponectin, C1Q and collagen domain containing)
- Ager (advanced glycosylation end product-specific receptor)
- Ahsg (alpha-2-HS-glycoprotein)
- Alox15 (arachidonate 15-lipoxygenase)
- Ano6 (anoctamin 6)
- Apoa1 (apolipoprotein A-I)
- Apoa2 (apolipoprotein A-II)
- Appl1 (adaptor protein, phosphotyrosine interaction, PH domain and leucine zipper containing 1)
- Appl2 (adaptor protein, phosphotyrosine interaction, PH domain and leucine zipper containing 2)
- Arap1 (ArfGAP with RhoGAP domain, ankyrin repeat and PH domain 1)
- Atg3 (autophagy related 3)
- Atg5 (autophagy related 5)
- Atg7 (autophagy related 7)
- Bcr (BCR activator of RhoGEF and GTPase)
- Btk (Bruton agammaglobulinemia tyrosine kinase)
- C2 (complement C2)
- C3 (complement component 3)
- Calr (calreticulin)
- Camk1d (calcium/calmodulin-dependent protein kinase ID)
- Ccl2 (C-C motif chemokine ligand 2)
- Ccr7 (C-C motif chemokine receptor 7)
- Cd209b (CD209b antigen)
- Cd300a (CD300A molecule)
- Cd300lf (CD300 molecule like family member F)
- Cd36 (CD36 molecule)
- Cd47 (CD47 antigen (Rh-related antigen, integrin-associated signal transducer))
- Cd5l (CD5 antigen-like)
- Cfp (complement factor properdin)
- Clec7a (C-type lectin domain family 7, member a)
- Cnn2 (calponin 2)
- Colec10 (collectin sub-family member 10)
- Colec11 (collectin sub-family member 11)
- Csk (c-src tyrosine kinase)
- Cyba (cytochrome b-245, alpha polypeptide)
- Dnm2 (dynamin 2)
- Dock2 (dedicator of cyto-kinesis 2)
- Dysf (dysferlin)
- F2rl1 (F2R like trypsin receptor 1)
- Fcer1g (Fc receptor, IgE, high affinity I, gamma polypeptide)
- Fcgr1 (Fc receptor, IgG, high affinity I)
- Fcgr2b (Fc receptor, IgG, low affinity IIb)
- Fcgr3 (Fc receptor, IgG, low affinity III)
- Fcnb (ficolin B)
- Fgr (FGR proto-oncogene, Src family tyrosine kinase)
- Fpr2 (formyl peptide receptor 2)
- Gas6 (growth arrest specific 6)
- Gata2 (GATA binding protein 2)
- Gnas (GNAS complex locus)
- Gpr18 (G protein-coupled receptor 18)
- Hck (Hck proto-oncogene, Src family tyrosine kinase)
- Hmgb1 (high mobility group box 1)
- Hspa8 (heat shock protein family A (Hsp70) member 8)
- Ifng (interferon gamma)
- Ighg1 (immunoglobulin heavy constant gamma 1 (G1m marker))
- Ighg2b (immunoglobulin heavy constant gamma 2B)
- Ighg2c (immunoglobulin heavy constant gamma 2C)
- Ighg3 (Immunoglobulin heavy constant gamma 3)
- Il15 (interleukin 15)
- Il15ra (interleukin 15 receptor, alpha chain)
- Il2rb (interleukin 2 receptor, beta chain)
- Il2rg (interleukin 2 receptor, gamma chain)
- Itga2 (integrin alpha 2)
- Itgav (integrin alpha V)
- Lbp (lipopolysaccharide binding protein)
- Letmd1 (LETM1 domain containing 1)
- Lman2 (lectin, mannose-binding 2)
- Lrp1 (low density lipoprotein receptor-related protein 1)
- Lyar (Ly1 antibody reactive clone)
- Masp1 (MBL associated serine protease 1)
- Masp2 (MBL associated serine protease 2)
- Mbl1 (mannose-binding lectin (protein A) 1)
- Mbl2 (mannose-binding lectin (protein C) 2)
- Mertk (MER proto-oncogene tyrosine kinase)
- Mex3b (mex3 RNA binding family member B)
- Mfge8 (milk fat globule EGF and factor V/VIII domain containing)
- Myh9 (myosin, heavy polypeptide 9, non-muscle)
- Myo18a (myosin XVIIIA)
- Nckap1l (NCK associated protein 1 like)
- Nod2 (nucleotide-binding oligomerization domain containing 2)
- Pip4p2 (phosphatidylinositol-4,5-bisphosphate 4-phosphatase 2)
- Pla2g5 (phospholipase A2, group V)
- Plcg2 (phospholipase C, gamma 2)
- Plscr1 (phospholipid scramblase 1)
- Pot1b (protection of telomeres 1B)
- Pparg (peroxisome proliferator activated receptor gamma)
- Prkaca (protein kinase, cAMP dependent, catalytic, alpha)
- Prkcg (protein kinase C, gamma)
- Pros1 (protein S (alpha))
- Prtn3 (proteinase 3)
- Pten (phosphatase and tensin homolog)
- Ptk2 (PTK2 protein tyrosine kinase 2)
- Ptprc (protein tyrosine phosphatase receptor type C)
- Ptprj (protein tyrosine phosphatase receptor type J)
- Ptx3 (pentraxin related gene)
- Pycard (PYD and CARD domain containing)
- Rab27a (RAB27A, member RAS oncogene family)
- Rab31 (RAB31, member RAS oncogene family)
- Rack1 (receptor for activated C kinase 1)
- Rap1a (Rap1a member of RAS oncogene family)
- Rap1gap (Rap1 GTPase-activating protein)
- Rapgef1 (Rap guanine nucleotide exchange factor (GEF) 1)
- Scarb1 (scavenger receptor class B, member 1)
- Sftpa1 (surfactant associated protein A1)
- Sftpd (surfactant associated protein D)
- Siglece (sialic acid binding Ig-like lectin E)
- Sirpa (signal-regulatory protein alpha)
- Sirpb1a (signal-regulatory protein beta 1A)
- Sirpb1b (signal-regulatory protein beta 1B)
- Sirpb1c (signal-regulatory protein beta 1C)
- Slc11a1 (solute carrier family 11 (proton-coupled divalent metal ion transporters), member 1)
- Snx3 (sorting nexin 3)
- Sod1 (superoxide dismutase 1, soluble)
- Sphk1 (sphingosine kinase 1)
- Stap1 (signal transducing adaptor family member 1)
- Stat3 (signal transducer and activator of transcription 3)
- Syk (spleen tyrosine kinase)
- Syt11 (synaptotagmin XI)
- Syt7 (synaptotagmin VII)
- Tgfb1 (transforming growth factor, beta 1)
- Tgm2 (transglutaminase 2, C polypeptide)
- Tlr2 (toll-like receptor 2)
- Trem2 (triggering receptor expressed on myeloid cells 2)
- Tub (TUB bipartite transcription factor)
- Tulp1 (TUB like protein 1)
